# methylmalonic acidemia

Organism: Rattus norvegicus
Source: Alliance of Genome Resources disease annotations
Evidence codes: IEA electronic annotation

An organic acidemia that involves an accumulation of methylmalonic acid in the blood.

Associated genes (5):
- Mmaa (metabolism of cobalamin associated A): implicated via orthology, IEA based on mmaa-1 (Cel)
- Mmab (metabolism of cobalamin associated B): implicated via orthology, IEA based on mmab-1 (Cel)
- Mcee (methylmalonyl CoA epimerase): implicated via orthology, IEA based on mce-1 (Cel)
- Mmut (methylmalonyl-CoA mutase): implicated via orthology, IEA based on mmcm-1 (Cel), mmut (Dre)
- Mmadhc (metabolism of cobalamin associated D): implicated via orthology, IEA based on MMADHC (Hsa)

Further genes annotated to more specific terms (8):
- Cd320 (CD320 molecule)
- Hcfc1 (host cell factor C1)
- Lmbrd1 (LMBR1 domain containing 1)
- Mmachc (metabolism of cobalamin associated C)
- Mtr (5-methyltetrahydrofolate-homocysteine methyltransferase)
- Prdx1 (peroxiredoxin 1)
- Prdx1l1 (peroxiredoxin 1-like 1)
- Thap11 (THAP domain containing 11)

Identifier: DOID:14749
Synonyms: isolated methylmalonic acidemia; methylmalonic aciduria; methylmalonicaciduria due to methylmalonic CoA mutase deficiency
Parent terms: is a organic acidemia
Child terms with annotated genes: methylmalonic aciduria due to methylmalonyl-CoA mutase deficiency (1); methylmalonic acidemia due to transcobalamin receptor defect (1); methylmalonic acidemia cblA type (1); methylmalonic acidemia cblB type (1); Methylmalonic Aciduria and Homocystinuria (8)
